# myoblast fusion

Organism: Homo sapiens
Source: Harmonizome dataset GO Biological Process Annotations 2023
Set type: biological process
Association: gene-biological process associations from curated gene annotations
Measurement: association by literature curation

A process in which non-proliferating myoblasts fuse to existing fibers or to myotubes to form new fibers. A myoblast is a mononucleate cell type that, by fusion with other myoblasts, gives rise to the myotubes that eventually develop into skeletal muscle fibers. (Gene Ontology, GO_0007520)

Genes (19):
- LOC101929726
- ADAMTS15 (ADAM metallopeptidase with thrombospondin type 1 motif 15)
- CD81 (CD81 molecule)
- ADAM12 (ADAM metallopeptidase domain 12)
- JAM2 (junctional adhesion molecule 2)
- MYMK (myomaker, myoblast fusion factor)
- CACNA1H (calcium voltage-gated channel subunit alpha1 H)
- PTGFRN (prostaglandin F2 receptor inhibitor)
- ADAMTS5 (ADAM metallopeptidase with thrombospondin type 1 motif 5)
- ITGB1 (integrin subunit beta 1)
- NOS1 (nitric oxide synthase 1)
- CD9 (CD9 molecule)
- DOCK1 (dedicator of cytokinesis 1)
- ERVFRD-1 (endogenous retrovirus group FRD member 1, envelope)
- ERVW-1 (endogenous retrovirus group W member 1, envelope)
- ADGRB3 (adhesion G protein-coupled receptor B3)
- KCNH1 (potassium voltage-gated channel subfamily H member 1)
- DOCK2 (dedicator of cytokinesis 2)
- DOCK5 (dedicator of cytokinesis 5)

Link: http://amigo.geneontology.org/amigo/term/GO_0007520
